# GOBP_POSITIVE_REGULATION_OF_RESPONSE_TO_CYTOKINE_STIMULUS

Organism: Homo sapiens
Source: MSigDB 2026.2.Hs, GO biological process

positive regulation of response to cytokine stimulus

Members (65):
ZBP1 USP27X CD300LF HIF1A TBK1 TRIM6 GFI1 MMP12 CASP1 TREM2 AGPAT1 RNF185 GAS6 PARP9 TLR2 USP29 WNT5A STING1 HSPA1B CASP4 TRIM32 CDK5R1 TRAF2 PARP14 C1QTNF4
IKBKE AGPAT2 RIPK1 UBE2K IL7 NLRP6 TRIM41 CXCR4 CSF1 NRDC FADD IFIH1 HSPA1A TRIM44 LAPTM5 CD74 NLRC5 PRKN TRIM56 RNF220 RIGI AXL TAF9 DHX9 LRRC70
RBM47 MIR1246 MAVS IRGM TXK TSLP CPNE1 TLR4 TICAM2 EDN1 ADAM17 CD40 EZR ADAM10 MMP8

Exact source: GO:0060760
